microRNA set: AGCUUUU
Species: Mus musculus
Database: miEAA, miRBase Seed family mature

microRNAs (3):
mmu-miR-208a-5p, mmu-miR-208b-5p, mmu-miR-6415
